microRNA set: RP11-216F19.2
Species: Homo sapiens
Database: miEAA, NPInter precursor

microRNAs (1):
hsa-mir-411
